# inositol monophosphate 1-phosphatase activity

Organism: Macaca mulatta
Source: Gene Ontology annotations
Aspect: molecular function
Evidence codes: IBA biological aspect of ancestor; IEA electronic annotation

Catalysis of the reaction: 1D-myo-inositol 1-phosphate + H2O = myo-inositol + phosphate.

Genes annotated directly (3):
- IMPA2 (inositol monophosphatase 2): enables, IEA; IBA
- IMPA1 (inositol monophosphatase 1): enables, IEA; IBA
- A0A5F7ZPL9: enables, IBA

Identifier: GO:0008934
Parent terms: is a inositol monophosphate phosphatase activity
